Set: Angioimmunoblastic Lymphadenopathy
Species: Homo sapiens
Database: Enrichr library DisGeNET
Set type: genes associated with a disease
Resource: https://www.disgenet.org

Genes (50):
- AHI1 (Abelson helper integration site 1)
- ALK (ALK receptor tyrosine kinase)
- ALLC (allantoicase)
- ANGPT1 (angiopoietin 1)
- ANGPT2 (angiopoietin 2)
- BCL2 (BCL2 apoptosis regulator)
- BCL6 (BCL6 transcription repressor)
- CXCL13 (C-X-C motif chemokine ligand 13)
- CXCR3 (C-X-C motif chemokine receptor 3)
- CXCR5 (C-X-C motif chemokine receptor 5)
- DNMT3A (DNA methyltransferase 3 alpha)
- ENG (endoglin)
- HGF (hepatocyte growth factor)
- HNRNPC (heterogeneous nuclear ribonucleoprotein C)
- HNRNPDL (heterogeneous nuclear ribonucleoprotein D like)
- ICOS (inducible T cell costimulator)
- IDH1 (isocitrate dehydrogenase (NADP(+)) 1)
- IDH2 (isocitrate dehydrogenase (NADP(+)) 2)
- IGH (immunoglobulin heavy locus)
- IL17C (interleukin 17C)
- IL21 (interleukin 21)
- IL22 (interleukin 22)
- IL4 (interleukin 4)
- IL6 (interleukin 6)
- ITK (IL2 inducible T cell kinase)
- KDR (kinase insert domain receptor)
- LEF1 (lymphoid enhancer binding factor 1)
- MME (membrane metalloendopeptidase)
- NCKIPSD (NCK interacting protein with SH3 domain)
- NOS1 (nitric oxide synthase 1)
- NOS2 (nitric oxide synthase 2)
- PDGFRA (platelet derived growth factor receptor alpha)
- PDLIM7 (PDZ and LIM domain 7)
- RAG1 (recombination activating 1)
- RAG2 (recombination activating 2)
- RC3H1 (ring finger and CCCH-type domains 1)
- RHOA (ras homolog family member A)
- SLC3A2 (solute carrier family 3 member 2)
- SPN (sialophorin)
- SYK (spleen associated tyrosine kinase)
- TARP (TCR gamma alternate reading frame protein)
- TCF7 (transcription factor 7)
- TEK (TEK receptor tyrosine kinase)
- TET2 (tet methylcytosine dioxygenase 2)
- TNFRSF8 (TNF receptor superfamily member 8)
- TP53 (tumor protein p53)
- TRBV20OR9-2 (T cell receptor beta variable 20/OR9-2 (non-functional))
- TRG (T cell receptor gamma locus)
- TRGC1 (T cell receptor gamma constant 1)
- VEGFA (vascular endothelial growth factor A)
